# Hypoplasia of the fovea

Organism: Homo sapiens
Source: Human Phenotype Ontology gene annotations

Underdevelopment of the fovea centralis.

Genes with this phenotype in their diseases (37):
- AHR (aryl hydrocarbon receptor): foveal hypoplasia 3 (OMIM:620958, 3/3)
- AP3D1 (adaptor related protein complex 3 subunit delta 1): X-linked recessive ocular albinism (ORPHA:54, frequent)
- ATF6 (activating transcription factor 6): Achromatopsia (ORPHA:49382, frequent); achromatopsia 7 (OMIM:616517, 5/6)
- BLOC1S3 (biogenesis of lysosomal organelles complex 1 subunit 3): Hermansky-Pudlak syndrome 8 (OMIM:614077, 5/6)
- BLOC1S5 (biogenesis of lysosomal organelles complex 1 subunit 5): Hermansky-Pudlak syndrome 11 (OMIM:619172, 1/2)
- CACNA1F (calcium voltage-gated channel subunit alpha1 F): Åland Islands eye disease (ORPHA:178333, very frequent); Aland island eye disease (OMIM:300600, 6/6)
- CFAP418 (cilia and flagella associated protein 418): bardet-biedl syndrome 21 (OMIM:617406)
- CNGA3 (cyclic nucleotide gated channel subunit alpha 3): Achromatopsia (ORPHA:49382, frequent); achromatopsia 2 (OMIM:216900, 5/16)
- CNGB3 (cyclic nucleotide gated channel subunit beta 3): Achromatopsia (ORPHA:49382, frequent)
- DCT (dopachrome tautomerase): oculocutaneous albinism type 8 (OMIM:619165, 1/2)
- FOXC1 (forkhead box C1): Isolated aniridia (ORPHA:250923, very frequent)
- FZD5 (frizzled class receptor 5): microphthalmia/coloboma 11 (OMIM:620731, 1/14)
- GDF3 (growth differentiation factor 3): microphthalmia, isolated, with coloboma 6 (OMIM:613703)
- GDF6 (growth differentiation factor 6): microphthalmia, isolated, with coloboma 6 (OMIM:613703)
- GNAT2 (G protein subunit alpha transducin 2): Achromatopsia (ORPHA:49382, frequent)
- GPR143 (G protein-coupled receptor 143): X-linked recessive ocular albinism (ORPHA:54, frequent); X-linked recessive ocular albinism (OMIM:300500, 29/29)
- HPS4 (HPS4 biogenesis of lysosomal organelles complex 3 subunit 2): Hermansky-Pudlak syndrome 4 (OMIM:614073)
- HPS5 (HPS5 biogenesis of lysosomal organelles complex 2 subunit 2): Hermansky-Pudlak syndrome 5 (OMIM:614074)
- IKBKG (inhibitor of nuclear factor kappa B kinase regulatory subunit gamma): incontinentia pigmenti (OMIM:308300)
- ITPR1 (inositol 1,4,5-trisphosphate receptor type 1): aniridia-cerebellar ataxia-intellectual disability syndrome (OMIM:206700, 1/2)
- MC1R (melanocortin 1 receptor): oculocutaneous albinism type 2 (OMIM:203200); Oculocutaneous albinism type 2 (ORPHA:79432, frequent)
- MTSS2 (MTSS I-BAR domain containing 2): intellectual developmental disorder with ocular anomalies and distinctive facial features (OMIM:620086, 1/5)
- NEU1 (neuraminidase 1): Congenital sialidosis type 2 (ORPHA:93400, occasional)
- OCA2 (OCA2 melanosomal transmembrane protein): oculocutaneous albinism type 2 (OMIM:203200); Oculocutaneous albinism type 2 (ORPHA:79432, frequent)
- PAX6 (paired box 6): Isolated aniridia (ORPHA:250923, very frequent); Autosomal dominant keratitis (ORPHA:2334, frequent); foveal hypoplasia 1 (OMIM:136520); 2 more
- PDE6C (phosphodiesterase 6C): Achromatopsia (ORPHA:49382, frequent)
- PDE6H (phosphodiesterase 6H): Achromatopsia (ORPHA:49382, frequent)
- PRR12 (proline rich 12): neuroocular syndrome 1 (OMIM:619539, 1/5)
- RPGR (retinitis pigmentosa GTPase regulator): Achromatopsia (ORPHA:49382, frequent)
- SLC24A5 (solute carrier family 24 member 5): oculocutaneous albinism type 6 (OMIM:113750, 1/1)
- SLC25A19 (solute carrier family 25 member 19): Amish lethal microcephaly (OMIM:607196, 1/1)
- SLC38A8 (solute carrier family 38 member 8): foveal hypoplasia - optic nerve decussation defect - anterior segment dysgenesis syndrome (OMIM:609218, 9/9)
- SLC45A2 (solute carrier family 45 member 2): Oculocutaneous albinism type 4 (ORPHA:79435, very frequent)
- TRIM44 (TRIM family member 44): Isolated aniridia (ORPHA:250923, very frequent)
- TYR (tyrosinase): oculocutaneous albinism type 1A (OMIM:203100); Oculocutaneous albinism type 1A (ORPHA:79431, very frequent); Oculocutaneous albinism type 1B (ORPHA:79434, frequent)
- UGP2 (UDP-glucose pyrophosphorylase 2): developmental and epileptic encephalopathy, 83 (OMIM:618744, 2/18)
- WT1 (WT1 transcription factor): aniridia 1 (OMIM:106210, 11/11)

Identifier: HP:0007750
Synonyms: Foveal hypoplasia
Parent terms: is a Aplasia/Hypoplasia of the fovea
